# trans-Golgi network membrane organization

Organism: Bos taurus
Source: Gene Ontology annotations
Aspect: biological process
Evidence codes: ISS sequence or structural similarity

A process which results in the assembly, arrangement of constituent parts, or disassembly of a trans-Golgi network membrane.

Genes annotated directly (1):
- ATP2C1 (ATPase secretory pathway Ca2+ transporting 1): involved in, ISS

Identifier: GO:0098629
Parent terms: is a membrane organization
